# TG(18:2(9Z,12Z)/18:1(11Z)/20:2n6)

Organism: Homo sapiens
Source: Harmonizome dataset HMDB Metabolites of Enzymes
Set type: metabolite
Association: protein-metabolite associations by manual literature curation
Measurement: association by literature curation

Genes (34):
APOA1 APOA4 APOA5 APOB APOC3 APOE CD36 CEL CES1 CETP CPT1A CPT1B CPT2 DGAT1 DGAT2 LIPA LIPC LIPE LIPF LIPG LPL MGLL MOGAT1 MOGAT2 MOGAT3
MTTP P4HB PLB1 PNLIP PNLIPRP1 PNLIPRP2 PNPLA3 PNPLA4 SLC27A1

Link: http://www.hmdb.ca/metabolites/HMDB52533
